GO term: nuclear division
Species: Candida albicans SC5314
Database: Gene Ontology annotations
Description: The division of a cell nucleus into two nuclei, with DNA and other nuclear contents distributed between the daughter nuclei.
Identifier: GO:0000280
Parent terms: is a organelle fission
Child terms with annotated genes: meiotic nuclear division (43); mitotic nuclear division (60)
Aspect: biological process
Evidence codes: IBA biological aspect of ancestor; IGI genetic interaction; IMP mutant phenotype

Genes annotated directly (5):
- INT1 (Int1p): acts upstream of or within, IGI with CGD:CAL0000186883 PMID:29396461
- RSR1 (Ras family GTPase): acts upstream of or within, IMP PMID:33051364
- SEP7 (septin): acts upstream of or within, IGI with CGD:CAL0000198939 PMID:29396461
- TUB1 (alpha-tubulin): involved in, IBA
- VPS34 (phosphatidylinositol 3-kinase): acts upstream of or within, IMP PMID:11223944

Further genes annotated to more specific terms (88):
ACC1, ASE1, BRN1, BUB1, CAALFM_C101180CA, CAALFM_C107360WA, CAALFM_C111250WA, CAALFM_C112660WA, CAALFM_C112840WA, CAALFM_C200790CA, CAALFM_C205900WA, CAALFM_C207530CA, CAALFM_C304040WA, CAALFM_C402820WA, CAALFM_C405340WA, CAALFM_C406150CA, CAALFM_C407220CA, CAALFM_C504790CA, CAALFM_C600540WA, CAALFM_C600770CA, CAALFM_C602640CA, CAALFM_C604120CA, CAALFM_C702780WA, CAALFM_CR01790CA, CAALFM_CR02680WA,
CAALFM_CR02770CA, CAALFM_CR06920WA, CAALFM_CR10180WA, CAC2, CDC14, CDC15, CDC23, CDC27, CDC28, CDC5, CLB2, CMD1, CSE4, CSM1, DAM1, DLH1, EIP1, EPT1, ESP1, FAS2, GIN4, HHT1, HHT2, HHT21, HIR1,
HRR25, HTA1, IPL1, KAR3, KIP1, KIP3, MAD2, MPH1, MRE11, MSH3, MTW1, MZT1, NSL1, NUF2, PDS5, PPH21, RAD1, RAD50, RAD51, RAD54, RAD57, RDH54, SKP1, SMC4, SPC97,
SPC98, SPO11, SPT23, STU2, TEL1, TEM1, TOP2, TPD3, TUB4, VIP1, VPS4, YCG1, YCS4
